Organism: Homo sapiens
Source: Enrichr library TISSUES Curated 2025 (part 2 of 2)
Set type: genes or proteins expressed in a tissue or cell type
Resource: https://tissues.jensenlab.org/Search

Genes, continued:
NANOS3, NAP1L1, NAP1L4, NAPSA, NARS1, NASP, NAT10, NAV1, NBAS, NBEAL2, NBR1, NCAPD2, NCAPD3, NCAPG, NCAPH, NCAPH2, NCBP1, NCBP2, NCBP3, NCDN, NCF2, NCK1, NCK2, NCKAP5, NCKAP5L,
NCKIPSD, NCOA1, NCOA2, NCOA3, NCOA5, NCOA6, NCOA7, NCOR1, NCOR2, NCSTN, NDC1, NDC80, NDE1, NDEL1, NDRG1, NDRG2, NDRG3, NDUFA2, NDUFA6, NDUFAB1, NDUFAF2, NDUFAF4, NDUFB10, NDUFB2, NDUFB4,
NDUFS3, NDUFV3, NECAP1, NECAP2, NECTIN1, NECTIN2, NEDD1, NEDD4, NEDD4L, NEDD9, NEIL2, NEIL3, NEK1, NEK2, NEK4, NEK6, NEK7, NEK9, NELFA, NELFB, NELFE, NEMF, NEO1, NES, NEU3,
NEURL4, NEXN, NF1, NFAT5, NFATC1, NFATC2, NFATC2IP, NFATC3, NFATC4, NFE2L2, NFIA, NFIL3, NFIX, NFKB1, NFKB2, NFKBIE, NFRKB, NFU1, NFX1, NFXL1, NFYA, NGDN, NGLY1, NHEJ1, NHERF1,
NHERF2, NHSL3, NIBAN1, NIBAN2, NIFK, NIN, NIPAL3, NIPBL, NISCH, NKAP, NKRF, NKTR, NLK, NLN, NLRP1, NLRP12, NLRP2, NLRP2B, NLRP4, NMD3, NME1, NMI, NMNAT1, NMT1, NMT2,
NOA1, NOAZFP, NOB1, NOC2L, NOC3L, NOL10, NOL4L, NOL6, NOL7, NOL8, NOL9, NOLC1, NOM1, NONO, NOP14, NOP16, NOP2, NOP53, NOP56, NOP58, NOS1AP, NOSIP, NOSTRIN, NOTCH2, NPAT,
NPHP4, NPM1, NPM3, NPPC, NPTN, NR2C1, NR2C2, NR3C1, NRAS, NRBF2, NRBP1, NRBP2, NRDC, NRIP1, NSD1, NSD2, NSD3, NSDHL, NSF, NSFL1C, NSMCE2, NSMCE3, NSMCE4A, NSRP1, NSUN2,
NSUN4, NSUN5, NT5C, NT5C2, NT5E, NTHL1, NTMT1, NUCB2, NUCKS1, NUDC, NUDCD1, NUDCD2, NUDCD3, NUDT19, NUDT5, NUDT9, NUF2, NUFIP1, NUFIP2, NUMA1, NUMB, NUMBL, NUP107, NUP133, NUP153,
NUP155, NUP160, NUP188, NUP205, NUP210, NUP214, NUP35, NUP42, NUP50, NUP58, NUP62, NUP88, NUP93, NUP98, NUSAP1, NVL, NXF1, NXF2, NXF2B, OARD1, OAZ1, OBI1, OBSCN, OBSL1, OCIAD1,
ODF2, OFD1, OGA, OGFR, OGT, OIP5, OPLAH, OPTN, ORC3, ORC6, OS9, OSBP, OSBP2, OSBPL11, OSBPL3, OSBPL5, OSBPL6, OSBPL7, OSBPL8, OSBPL9, OSTF1, OSTM1, OTUD3, OTUD4, OTUD5,
OTUD7B, OXA1L, OXR1, OXSR1, P2RX5, P2RY8, PA2G4, PABIR1, PABIR2, PABPC1, PABPC4, PABPN1, PACC1, PACS1, PACS2, PACSIN2, PACSIN3, PAFAH1B1, PAFAH1B2, PAFAH1B3, PAG1, PAGE4, PAICS, PAK1IP1, PAK4,
PALB2, PALLD, PALM, PALM2AKAP2, PALM3, PALS1, PAN3, PANK1, PANK2, PANK4, PAPOLA, PAPOLG, PARD3, PARD3B, PARD6A, PARD6B, PARG, PARN, PARP1, PARP12, PARP14, PARP4, PARVB, PATL1, PAX2,
PAXBP1, PAXIP1, PAXX, PBK, PBRM1, PBX2, PBXIP1, PCBP1, PCBP2, PCF11, PCGF6, PCIF1, PCLAF, PCM1, PCNP, PCNT, PCNX3, PCSK7, PCSK9, PCTP, PCYOX1, PCYT1A, PCYT2, PDAP1, PDCD11,
PDCD2L, PDCD4, PDCD5, PDCD6IP, PDCL, PDCL3, PDE11A, PDE12, PDE3B, PDE4A, PDE7B, PDE8A, PDHA1, PDIA3, PDIA6, PDLIM1, PDLIM2, PDLIM4, PDLIM5, PDLIM7, PDPK1, PDS5A, PDS5B, PDXDC1, PDXK,
PDZD2, PDZD7, PDZD8, PEA15, PEAK1, PEBP1, PECAM1, PELO, PELP1, PEMT, PER1, PER3, PEX11G, PEX14, PEX19, PEX5, PFAS, PFDN5, PFKFB2, PFKFB3, PFKM, PFKP, PFN1, PGAM4, PGAM5,
PGK1, PGK2, PGM1, PGM2, PGM2L1, PGM3, PGR, PGRMC1, PGRMC2, PHACTR1, PHACTR2, PHACTR3, PHACTR4, PHAX, PHB1, PHB2, PHC1, PHC2, PHC3, PHETA1, PHF1, PHF10, PHF12, PHF14, PHF19,
PHF2, PHF20, PHF21A, PHF23, PHF3, PHF5A, PHF6, PHF8, PHGDH, PHIP, PHKA1, PHKA2, PHKB, PHKG2, PHLDA2, PHLDB1, PHLDB2, PHLPP1, PHLPP2, PHRF1, PHTF1, PHYH, PI4K2A, PI4K2B, PI4KA,
PI4KB, PIAS1, PICALM, PIEZO1, PIF1, PIGA, PIGB, PIGU, PIGW, PIH1D1, PIK3AP1, PIK3C2A, PIK3C3, PIK3R1, PIK3R2, PIK3R4, PIKFYVE, PIMREG, PINX1, PIP4K2A, PIP4P2, PIP5K1A, PIP5K1B, PITPNM1, PITPNM2,
PJA1, PJA2, PKLR, PKM, PKMYT1, PKN1, PKN2, PKN3, PKP2, PKP3, PKP4, PLA2G7, PLAA, PLCB3, PLCD1, PLCD3, PLCG1, PLCG2, PLCL1, PLCL2, PLEC, PLEKHA1, PLEKHA2, PLEKHA3, PLEKHA4,
PLEKHA5, PLEKHA7, PLEKHF2, PLEKHG2, PLEKHG4, PLEKHM1, PLEKHM2, PLEKHN1, PLEKHO2, PLIN2, PLIN3, PLK1, PLK4, PLPBP, PLPPR3, PLRG1, PLSCR1, PLXNA1, PLXNA3, PLXNB1, PLXNB2, PMEPA1, PML, PMP22, PMPCB,
PMS2, PNISR, PNKP, PNN, PNPLA2, PNPLA6, PNPO, PNPT1, POC5, PODXL2, POGZ, POLA1, POLA2, POLD2, POLD3, POLDIP2, POLDIP3, POLE, POLG2, POLM, POLR1A, POLR1B, POLR1D, POLR1F, POLR1G,
POLR2A, POLR2B, POLR2H, POLR3D, POLR3E, POLR3G, POM121, POM121C, POMGNT1, POMP, POMT2, PON3, POTEF, POU2AF1, POU2F1, POU2F2, POU3F2, PPA2, PPAN-P2RY11, PPARGC1B, PPDPF, PPFIA1, PPFIA3, PPFIBP1, PPFIBP2,
PPHLN1, PPIA, PPID, PPIE, PPIG, PPIL1, PPIL2, PPIL4, PPIP5K1, PPIP5K2, PPM1A, PPM1D, PPM1E, PPM1F, PPM1G, PPM1H, PPM1J, PPME1, PPP1CA, PPP1CB, PPP1CC, PPP1R10, PPP1R11, PPP1R12A, PPP1R12B,
PPP1R12C, PPP1R13L, PPP1R14A, PPP1R14B, PPP1R14C, PPP1R15A, PPP1R15B, PPP1R16A, PPP1R16B, PPP1R18, PPP1R2, PPP1R35, PPP1R37, PPP1R3D, PPP1R3E, PPP1R3F, PPP1R7, PPP1R8, PPP1R9B, PPP2R5A, PPP2R5B, PPP2R5D, PPP2R5E, PPP3CA, PPP3CC,
PPP4R1, PPP4R2, PPP4R3A, PPP4R3B, PPP6R1, PPP6R2, PPP6R3, PPRC1, PPY, PQBP1, PRAG1, PRAME, PRC1, PRCC, PRDM10, PRDM2, PRDX1, PRDX4, PRDX5, PREX1, PRG2, PRICKLE3, PRIM1, PRIMPOL, PRKAA1,
PRKAB1, PRKAB2, PRKACB, PRKAR1A, PRKAR1B, PRKAR2A, PRKAR2B, PRKCA, PRKCB, PRKCD, PRKCH, PRKCI, PRKCQ, PRKCSH, PRKD2, PRKD3, PRKDC, PRKRA, PRMT1, PRMT3, PRMT6, PRNP, PROC, PROM2, PRORP,
PRP4K, PRPF3, PRPF31, PRPF38A, PRPF38B, PRPF40A, PRPF40B, PRPF6, PRPF8, PRPSAP1, PRPSAP2, PRR11, PRR12, PRR14, PRR5, PRRC1, PRRC2A, PRRC2B, PRRC2C, PRRT3, PRXL2A, PRXL2B, PSAT1, PSD4, PSEN1,
PSEN2, PSIP1, PSMA1, PSMA2, PSMA3, PSMA4, PSMA5, PSMA6, PSMB1, PSMB10, PSMB4, PSMB6, PSMC1, PSMC3, PSMC4, PSMC5, PSMC6, PSMD1, PSMD11, PSMD14, PSMD2, PSMD3, PSMD4, PSMD5, PSMD8,
PSME2, PSME3, PSME3IP1, PSME4, PSMF1, PSMG1, PSMG2, PSPC1, PSRC1, PTBP1, PTBP3, PTCD2, PTCD3, PTDSS1, PTDSS2, PTGES2, PTGES3, PTGES3L-AARSD1, PTGR3, PTK2, PTK2B, PTK7, PTMA, PTMS, PTPDC1,
PTPMT1, PTPN1, PTPN11, PTPN12, PTPN13, PTPN18, PTPN2, PTPN21, PTPN22, PTPN23, PTPN4, PTPN6, PTPN7, PTPN9, PTPRA, PTPRB, PTPRC, PTPRCAP, PTPRE, PTPRF, PTPRJ, PTPRK, PTPRS, PTPRU, PTRH2,
PTS, PUF60, PUM1, PUM2, PURA, PURB, PUS1, PUS10, PUS3, PUS7, PUS7L, PUSL1, PWP1, PWWP2A, PWWP2B, PXDN, PXK, PYCARD, PYCR1, PYCR2, PYDC1, PYGO2, PYM1, QARS1, QKI,
QRICH1, QSER1, QTRT1, R3HCC1, R3HDM1, R3HDM2, RAB11A, RAB11FIP1, RAB11FIP2, RAB11FIP3, RAB11FIP4, RAB11FIP5, RAB12, RAB14, RAB1A, RAB1B, RAB21, RAB23, RAB27A, RAB2B, RAB31, RAB35, RAB3GAP1, RAB3GAP2, RAB3IL1,
RAB3IP, RAB43, RAB4A, RAB4B, RAB5IF, RAB6A, RAB7A, RAB8A, RAB8B, RABEP1, RABEP2, RABEPK, RABGAP1, RABGAP1L, RABGEF1, RABGGTB, RABL6, RACGAP1, RACK1, RAD17, RAD18, RAD21, RAD23A, RAD23B, RAD50,
RAD51AP1, RAD51C, RAD52, RAD54B, RAD54L, RAD54L2, RAD9A, RADIL, RAET1G, RAI1, RAI14, RALGAPA1, RALGAPA2, RALGAPB, RALGPS2, RALY, RAMAC, RAN, RANBP1, RANBP10, RANBP2, RANBP3, RANBP9, RANGAP1, RAP1GAP,
RAP1GAP2, RAPGEF1, RAPGEF2, RAPGEF6, RASA3, RASAL3, RASGRP4, RASSF3, RAVER1, RB1, RB1CC1, RBBP4, RBBP6, RBBP7, RBBP8, RBIS, RBL1, RBL2, RBM10, RBM12, RBM12B, RBM14-RBM4, RBM15, RBM15B, RBM17,
RBM20, RBM22, RBM23, RBM25, RBM26, RBM27, RBM28, RBM3, RBM33, RBM34, RBM38, RBM39, RBM4, RBM45, RBM5, RBM6, RBM7, RBM8A, RBMS2, RBMX, RBMX2, RBSN, RBX1, RC3H1, RC3H2,
RCAN2, RCC1, RCC2, RCHY1, RCOR1, RCOR2, RCOR3, RCSD1, RDH13, RECQL, RECQL4, RECQL5, REEP1, REEP3, REEP4, REEP5, RELB, RELCH, RELT, REPIN1, REPS1, RER1, RERE, RESF1, REST,
RETREG2, RETREG3, REV3L, REXO1, REXO2, REXO4, RFC2, RFC3, RFC4, RFESD, RFFL, RFLNB, RFTN1, RFWD3, RFX1, RFX2, RFX5, RFX7, RGCC, RGL2, RGS14, RGS3, RHBDF2, RHBDL1, RHOG,
RHOXF2, RIC1, RIC8A, RIC8B, RICTOR, RILPL1, RILPL2, RIMS2, RING1, RIOK1, RIOK2, RIOK3, RIOX1, RIPK1, RIPK2, RIPOR1, RLF, RLIM, RMC1, RMDN3, RMI1, RMI2, RMP64, RNASE12, RNASE2,
RNASE3, RNASEH1, RNASEH2A, RNASEH2B, RNASEH2C, RNF10, RNF103-CHMP3, RNF11, RNF113A, RNF126, RNF130, RNF138, RNF139, RNF14, RNF168, RNF169, RNF2, RNF20, RNF208, RNF213, RNF214, RNF216, RNF31, RNF34, RNF4,
RNF40, RNF5, RNF8, RNPC3, RNPEP, RO60, ROBO3, ROCK1, ROCK2, RPAIN, RPAP1, RPAP2, RPAP3, RPGR, RPIA, RPL12, RPL14, RPL15, RPL18, RPL18A, RPL19, RPL22, RPL22L1, RPL26L1, RPL27A,
RPL29, RPL3, RPL30, RPL31, RPL32, RPL35, RPL37, RPL4, RPL5, RPL7, RPLP0, RPLP2, RPP30, RPP38, RPRD1A, RPRD1B, RPRD2, RPS11, RPS13, RPS14, RPS17, RPS19BP1, RPS2, RPS20, RPS24,
RPS26, RPS27, RPS28, RPS3, RPS3A, RPS5, RPS6, RPS6KA1, RPS6KA3, RPS6KA4, RPS6KA5, RPS6KB1, RPS6KB2, RPS6KC1, RPS7, RPS8, RPS9, RPSA, RPTOR, RPUSD2, RPUSD3, RRAGA, RRAGC, RRAS2, RRBP1,
RREB1, RRM1, RRM2, RRN3, RRP12, RRP15, RRP1B, RRP8, RRP9, RRS1, RSBN1L, RSF1, RSL1D1, RSL24D1, RSPO4, RSRC2, RTCB, RTF1, RTF2, RTN3, RTN4, RTTN, RUBCN, RUNX1, RUSC2,
RUVBL2, RXRA, RYBP, S100PBP, SAAL1, SAC3D1, SACK1A, SACK1D, SACK1G, SACK1H, SACS, SAE1, SAFB, SAFB2, SAGE1, SALL2, SAMD1, SAMD4A, SAMD4B, SAMHD1, SAMSN1, SAP130, SAP30, SAP30BP, SAP30L,
SAR1A, SARNP, SART1, SART3, SASH1, SASH3, SASS6, SATB2, SAXO6, SBF1, SBNO1, SCAF1, SCAF11, SCAF4, SCAF8, SCAMP1, SCAMP2, SCAMP3, SCAMP4, SCAP, SCARB1, SCCPDH, SCD, SCFD1, SCML2,
SCN8A, SCRIB, SCRN2, SCYL2, SCYL3, SDAD1, SDCBP, SDCCAG8, SDE2, SDF2L1, SDF4, SEC13, SEC16A, SEC22B, SEC23IP, SEC24B, SEC24C, SEC24D, SEC31A, SEC61A1, SEC61B, SEC61G, SEC62, SEH1L, SELL,
SELPLG, SEMA4B, SEMA4C, SEMA4D, SEMA4G, SENP1, SENP2, SENP3, SENP5, SENP6, SENP7, SEPSECS, SEPTIN1, SEPTIN11, SEPTIN2, SEPTIN5, SEPTIN6, SEPTIN7, SEPTIN8, SEPTIN9, SERBP1, SERGEF, SERINC1, SERPINA2, SERPINB1,
SERPINB6, SERPINH1, SESN1, SESN2, SET, SETBP1, SETD1A, SETD1B, SETD2, SETD5, SETDB1, SETMAR, SETX, SF1, SF3A1, SF3A2, SF3A3, SF3B1, SF3B2, SF3B3, SFMBT1, SFPQ, SFR1, SFSWAP, SFXN1,
SGMS1, SGO1, SGPL1, SGPP1, SGTA, SGTB, SH2B1, SH2B3, SH2D3A, SH2D3C, SH3BGRL3, SH3BP1, SH3BP2, SH3BP5, SH3BP5L, SH3GL1, SH3GL3, SH3GLB2, SH3KBP1, SH3PXD2A, SHANK3, SHARPIN, SHB, SHC1, SHCBP1,
SHKBP1, SHMT2, SHROOM1, SHTN1, SIAH2, SIGLEC5, SIGLEC6, SIK2, SIK3, SIMC1, SIN3A, SIPA1, SIPA1L1, SIPA1L2, SIPA1L3, SIRAL1, SIRAL2, SIRPG, SIRT1, SIRT2, SIRT3, SIRT6, SIVA1, SIX6, SKA2,
SKA3, SKAP1, SKAP2, SKI, SKIC2, SKIL, SLAIN1, SLAIN2, SLAMF6, SLBP, SLC12A2, SLC12A4, SLC12A6, SLC12A7, SLC12A9, SLC15A4, SLC16A1, SLC17A5, SLC18B1, SLC19A1, SLC19A2, SLC1A4, SLC1A5, SLC20A1, SLC20A2,
SLC22A5, SLC23A1, SLC24A1, SLC25A1, SLC25A11, SLC25A13, SLC25A15, SLC25A2, SLC25A4, SLC25A46, SLC25A5, SLC25A6, SLC26A6, SLC29A1, SLC29A2, SLC29A3, SLC2A1, SLC2A13, SLC2A4, SLC30A1, SLC30A6, SLC31A1, SLC33A1, SLC35A5, SLC35B2,
SLC35F2, SLC35F5, SLC35H1, SLC38A1, SLC38A2, SLC38A6, SLC38A7, SLC39A14, SLC39A3, SLC39A6, SLC3A2, SLC43A1, SLC43A2, SLC43A3, SLC44A2, SLC45A4, SLC46A1, SLC4A1AP, SLC4A2, SLC4A7, SLC5A10, SLC5A3, SLC6A20, SLC6A4, SLC6A6,
SLC6A8, SLC6A9, SLC7A1, SLC7A11, SLC7A5, SLC7A6OS, SLC9A1, SLCO2B1, SLCO4A1, SLF1, SLF2, SLIRP, SLK, SLMAP, SLTM, SLU7, SLX4, SLX9, SMAD2, SMAD3, SMAP2, SMARCA2, SMARCA4, SMARCA5, SMARCAD1,
SMARCAL1, SMARCC1, SMARCC2, SMARCD2, SMARCE1, SMC1A, SMC3, SMC4, SMC5, SMC6, SMCHD1, SMCR8, SMG1, SMG5, SMG6, SMG7, SMG8, SMG9, SMIM29, SMIM44, SMN1, SMN2, SMNDC1, SMPD4, SMTN,
SMYD3, SNAP23, SNAP29, SNAPC4, SNAPC5, SNAPIN, SND1, SNIP1, SNRK, SNRNP200, SNRNP27, SNRNP70, SNRPA, SNRPA1, SNRPC, SNRPD2, SNTA1, SNTB1, SNTB2, SNU13, SNUPN, SNW1, SNX1, SNX15, SNX16,
SNX17, SNX2, SNX27, SNX29, SNX33, SNX4, SNX5, SNX9, SOAT1, SOCS1, SOCS2, SOCS3, SON, SORBS1, SORBS3, SORT1, SOS1, SOX18, SOX5, SOX6, SP100, SP140L, SP2, SP3, SP4,
SP8, SPAG5, SPAG7, SPAG9, SPART, SPAST, SPATA2, SPATS2, SPATS2L, SPC24, SPC25, SPCS1, SPDL1, SPECC1, SPECC1L, SPEG, SPHK2, SPICE1, SPINDOC, SPIRE1, SPIRE2, SPNS1, SPRED1, SPRED2, SPRTN,
SPRY2, SPRY4, SPTA1, SPTAN1, SPTB, SPTBN1, SPTBN2, SPTY2D1, SQSTM1, SRBD1, SRC, SRCAP, SREBF1, SREBF2, SREK1, SREK1IP1, SRF, SRFBP1, SRGAP2, SRP54, SRP72, SRPK1, SRPK2, SRPRA, SRPRB,
SRPX2, SRRM1, SRRM2, SRRT, SRSF1, SRSF10, SRSF11, SRSF2, SRSF3, SRSF4, SRSF5, SRSF6, SRSF7, SRSF8, SRSF9, SRXN1, SSB, SSBP1, SSBP2, SSBP3, SSBP4, SSH1, SSH2, SSR1, SSR3,
SSRP1, SSU72, SSX1, SSX2, SSX2B, SSX2IP, ST6GAL1, STAG2, STAM2, STAMBP, STARD3NL, STARD8, STAT1, STAT2, STAT3, STAT5A, STAT5B, STAU1, STAU2, STEAP3, STIL, STIM1, STIM2, STIP1, STK10,
STK11, STK11IP, STK17A, STK17B, STK24, STK26, STK32C, STK38, STK38L, STK39, STK4, STMN1, STOML1, STOML2, STON2, STPG1, STRADA, STRBP, STRIP1, STRIP2, STRN, STRN3, STRN4, STT3B, STUB1,
STX10, STX12, STX17, STX18, STX4, STX6, STX7, STXBP2, STXBP3, STXBP4, STXBP5, STYX, SUB1, SUCO, SUDS3, SUGP1, SUGP2, SUGT1, SULT4A1, SUMO1, SUN1, SUN2, SUPT16H, SUPT20H, SUPT5H,
SUPT6H, SUPT7L, SUPV3L1, SURF2, SURF6, SUV39H1, SUV39H2, SUZ12, SV2A, SVIL, SVIP, SYAP1, SYCE2, SYCP2, SYDE2, SYK, SYMPK, SYNCRIP, SYNE1, SYNE2, SYNGAP1, SYNGR2, SYNJ1, SYNJ2, SYNRG,
SYTL1, SYTL4, SYVN1, SZT2, TAB1, TAB2, TAB3, TACC1, TACC3, TACR1, TADA2A, TAF1, TAF10, TAF12, TAF15, TAF1C, TAF1D, TAF2, TAF3, TAF4, TAF4B, TAF6, TAF6L, TAF7, TAF8,
TAF9, TAF9B, TAGLN2, TAL1, TALDO1, TAMALIN, TANC2, TANK, TAOK1, TAOK2, TAOK3, TAPT1, TARDBP, TARP, TARS1, TARS3, TASOR, TASOR2, TAX1BP1, TBC1D1, TBC1D10A, TBC1D10B, TBC1D10C, TBC1D12, TBC1D14,
TBC1D15, TBC1D22A, TBC1D22B, TBC1D23, TBC1D24, TBC1D25, TBC1D2B, TBC1D31, TBC1D4, TBC1D5, TBC1D9B, TBCB, TBCC, TBCE, TBCEL, TBK1, TBKBP1, TBL1XR1, TBL3, TBX1, TBX15, TC2N, TCEA1, TCERG1, TCF12,
TCF20, TCF25, TCF7, TCF7L1, TCF7L2, TCL1B, TCOF1, TCP1, TCP11L1, TDP1, TDP2, TDRD3, TDRD7, TDRKH, TEAD3, TEC, TECPR1, TEDC2, TELO2, TENM4, TENT2, TENT4B, TEPSIN, TERF1, TERF2,
TERF2IP, TESK2, TESPA1, TET1, TET2, TEX10, TEX2, TEX264, TFAM, TFAP4, TFDP1, TFDP2, TFE3, TFEB, TFEC, TFG, TFIP11, TFPT, TFR2, TFRC, TGFBR3L, TGIF2-RAB5IF, TGM3, THAP12, THAP3,
THAP4, THAP7, THEMIS, THEMIS2, THOC1, THOC2, THOC5, THOC6, THOC7, THOP1, THRAP3, THUMPD1, THY1, TIAM1, TICRR, TIMELESS, TIMM13, TIMM44, TIMM50, TIMM8A, TINF2, TIPIN, TIPRL, TJAP1, TJP1,
TJP2, TJP3, TK1, TKT, TLE1, TLE2, TLE3, TLE4, TLK1, TLK2, TLN1, TLR1, TLR9, TM9SF3, TMBIM1, TMC6, TMC7, TMC8, TMCC1, TMCC2, TMCO1, TMED1, TMED10, TMED9, TMEM106B,
TMEM115, TMEM126B, TMEM131, TMEM131L, TMEM154, TMEM160, TMEM161A, TMEM179B, TMEM184B, TMEM184C, TMEM192, TMEM201, TMEM209, TMEM230, TMEM237, TMEM245, TMEM259, TMEM26, TMEM39B, TMEM41B, TMEM44, TMEM50A, TMEM51, TMEM63B, TMEM87A,
TMEM87B, TMEM9, TMEM94, TMEM9B, TMF1, TMIGD2, TMOD3, TMPO, TMSB10, TMSB4X, TMUB1, TMX1, TMX2, TNFAIP1, TNFAIP3, TNFAIP8L2-SCNM1, TNFRSF10A, TNFRSF13C, TNFRSF1B, TNFRSF8, TNIK, TNIP1, TNIP2, TNK1, TNK2,
TNPO3, TNRC18, TNRC6A, TNRC6B, TNRC6C, TNS1, TOB1, TOB2, TOE1, TOGARAM1, TOM1, TOM1L1, TOMM20, TOMM22, TOMM34, TOMM70, TONSL, TOP1, TOP2A, TOP2B, TOPBP1, TOPORS, TOR1AIP1, TOR1AIP2, TOR3A,
TOR4A, TOX4, TP53BP1, TP53BP2, TP53I11, TP53RK, TPD52L1, TPD52L2, TPI1, TPM3, TPMT, TPP2, TPPP, TPR, TPRN, TPX2, TRA2A, TRA2B, TRABD, TRAF1, TRAF3, TRAF5, TRAF7, TRAFD1, TRAK1,
TRAK2, TRAM1, TRAP1, TRAPPC10, TRAPPC12, TRAPPC14, TRAPPC2, TRAPPC3, TRAPPC5, TRAPPC8, TRAPPC9, TRERF1, TRIB3, TRIM13, TRIM21, TRIM24, TRIM25, TRIM28, TRIM3, TRIM32, TRIM33, TRIM35, TRIM37, TRIM47, TRIM5,
TRIM56, TRIO, TRIP10, TRIP11, TRIP12, TRIP4, TRIP6, TRIR, TRIT1, TRMT10A, TRMT10C, TRMT112, TRMT13, TRMT1L, TRMT2A, TRMT44, TRMT6, TRMT61A, TRMU, TROAP, TRPM2, TRPM7, TRPS1, TRPT1, TRPV2,
TRRAP, TRUB1, TSC1, TSC2, TSC22D1, TSC22D4, TSEN15, TSEN54, TSFM, TSG101, TSHZ1, TSHZ3, TSNARE1, TSPYL6, TSR3, TSSC4, TTBK2, TTC1, TTC14, TTC19, TTC28, TTC4, TTC7A, TTC7B, TTF1,
TTF2, TTI1, TTK, TTLL12, TTLL4, TUBA1C, TUBA4A, TUBB, TUBB4B, TUBB6, TUBGCP3, TULP4, TUSC2, TUT4, TUT7, TWF1, TWF2, TXLNA, TXLNG, TXN2, TXNDC9, TXNIP, TXNL1, TXNL4A, TXNRD1,
TYMS, TYRO3, U2AF1, U2AF2, U2SURP, UBA1, UBA2, UBA5, UBA6, UBAP1, UBAP2, UBAP2L, UBASH3A, UBE2E2, UBE2I, UBE2J1, UBE2K, UBE2O, UBE2S, UBE3A, UBE4B, UBFD1, UBL4A, UBL7, UBN1,
UBN2, UBQLN1, UBQLN4, UBR1, UBR2, UBR4, UBR5, UBR7, UBTF, UBXN1, UBXN10, UBXN2B, UBXN4, UBXN7, UCHL3, UCK1, UCKL1, UFD1, UFL1, UGGT2, UGP2, UHRF1, UIMC1, ULBP1, ULBP3,
ULK1, UMPS, UNC13B, UNC13D, UNC45A, UNC50, UNC93B1, UNG, UNK, UPF1, UPF2, UPF3B, UQCRQ, URGCP, URI1, USO1, USP1, USP11, USP13, USP14, USP15, USP19, USP20, USP21, USP24,
USP25, USP28, USP32, USP34, USP35, USP36, USP37, USP39, USP42, USP45, USP47, USP48, USP5, USP54, USP6NL, USP7, USP8, USP9X, USPL1, UST, UTP11, UTP14A, UTP18, UTP20, UTP25,
UTP3, UTRN, UVRAG, UVSSA, UXS1, UXT, VAC14, VAMP3, VAMP4, VAMP5, VAMP7, VAMP8, VANGL1, VAPA, VAPB, VARS1, VASP, VAV3, VCL, VCP, VCPIP1, VDAC1, VDAC2, VDAC3, VEZF1,
VGLL4, VIM, VIPAS39, VIRMA, VPS11, VPS13A, VPS13B, VPS13C, VPS13D, VPS18, VPS26B, VPS35, VPS35L, VPS37A, VPS45, VPS4B, VPS50, VPS51, VPS52, VPS54, VPS72, VPS8, VRK1, VRK2, VRK3,
VSIR, VTI1B, WAC, WAPL, WARS1, WAS, WASF1, WASF2, WASHC2A, WASHC2C, WASHC4, WASHC5, WBP11, WBP1L, WDCP, WDFY3, WDHD1, WDR1, WDR11, WDR12, WDR13, WDR20, WDR24, WDR26, WDR3,
WDR33, WDR36, WDR4, WDR43, WDR44, WDR46, WDR47, WDR55, WDR59, WDR62, WDR7, WDR70, WDR74, WDR75, WDR77, WDR91, WDTC1, WEE1, WHRN, WIPF1, WIPF2, WIPF3, WIPI2, WIZ, WNK1,
WNK2, WNK4, WRAP53, WRAP73, WRN, WRNIP1, WTAP, WWOX, WWP2, XAB2, XBP1, XIRP1, XKR8, XPA, XPC, XPO1, XPO4, XPO5, XPO6, XPO7, XPOT, XPR1, XRCC1, XRCC2, XRCC4,
XRCC5, XRCC6, XRN1, XRN2, YAF2, YAP1, YARS1, YBX1, YBX3, YEATS2, YIF1A, YIF1B, YIPF5, YJU2, YJU2B, YKT6, YLPM1, YME1L1, YRDC, YTHDC1, YTHDC2, YTHDF1, YTHDF2, YTHDF3, YWHAB,
YWHAE, YWHAG, YWHAH, YWHAQ, YWHAZ, YY1, YY1AP1, ZAP70, ZBED4, ZBTB17, ZBTB20, ZBTB21, ZBTB22, ZBTB3, ZBTB33, ZBTB34, ZBTB35, ZBTB40, ZBTB43, ZBTB44, ZBTB46, ZBTB48, ZBTB5, ZBTB7A, ZBTB8A,
ZC3H11A, ZC3H12A, ZC3H13, ZC3H14, ZC3H15, ZC3H18, ZC3H3, ZC3H4, ZC3H6, ZC3H7A, ZC3H7B, ZC3H8, ZC3HAV1, ZC3HC1, ZCCHC17, ZCCHC24, ZCCHC7, ZCCHC8, ZCCHC9, ZCRB1, ZDHHC14, ZDHHC18, ZDHHC2, ZDHHC20, ZDHHC5,
ZDHHC8, ZEB1, ZEB2, ZFAND2B, ZFAND5, ZFC3H1, ZFP36, ZFP36L1, ZFP36L2, ZFP64, ZFPM1, ZFPM2, ZFR, ZFYVE16, ZFYVE19, ZFYVE26, ZFYVE28, ZFYVE9, ZGRF1, ZHX1, ZHX3, ZKSCAN1, ZKSCAN3, ZKSCAN5, ZKSCAN8,
ZMYM2, ZMYM3, ZMYM4, ZMYM5, ZMYM6, ZMYND11, ZMYND8, ZNF106, ZNF143, ZNF148, ZNF180, ZNF184, ZNF185, ZNF202, ZNF205, ZNF217, ZNF232, ZNF239, ZNF24, ZNF260, ZNF263, ZNF275, ZNF280B, ZNF280C, ZNF280D,
ZNF281, ZNF282, ZNF286A, ZNF292, ZNF3, ZNF316, ZNF318, ZNF322, ZNF326, ZNF335, ZNF358, ZNF362, ZNF367, ZNF385A, ZNF394, ZNF395, ZNF397, ZNF407, ZNF428, ZNF444, ZNF446, ZNF451, ZNF462, ZNF496, ZNF507,
ZNF513, ZNF518A, ZNF521, ZNF536, ZNF547, ZNF551, ZNF574, ZNF579, ZNF580, ZNF592, ZNF593, ZNF598, ZNF600, ZNF608, ZNF609, ZNF629, ZNF638, ZNF639, ZNF641, ZNF644, ZNF652, ZNF668, ZNF687, ZNF691, ZNF692,
ZNF7, ZNF701, ZNF706, ZNF740, ZNF768, ZNF777, ZNF784, ZNF792, ZNF800, ZNF830, ZNF84, ZNF852, ZNHIT2, ZNHIT3, ZNHIT6, ZNRF1, ZNRF2, ZRANB2, ZRANB3, ZRSR2, ZSCAN22, ZSCAN29, ZSWIM8, ZW10, ZYX,
ZZEF1, ZZZ3

Set: BLOOD CANCER CELL
